Compound: COMPOUND 30 [PMID: 22902653]
Species: Homo sapiens
Database: DGIdb

Targets (4):
- LIMK2 (LIM domain kinase 2): inhibitor; GuideToPharmacology
- LIMK1 (LIM domain kinase 1): inhibitor; GuideToPharmacology
- TESK2 (testis associated actin remodelling kinase 2): inhibitor; GuideToPharmacology
- TESK1 (testis associated actin remodelling kinase 1): inhibitor; GuideToPharmacology
